Gene list: mitochondrial respiratory chain
Species: Homo sapiens
Database: Harmonizome dataset GO Cellular Component Annotations
Description: The protein complexes that form the mitochondrial electron transport system (the respiratory chain), associated with the inner mitochondrial membrane. The respiratory chain complexes transfer electrons from an electron donor to an electron acceptor and are associated with a proton pump to create a transmembrane electrochemical gradient. (Gene Ontology, GO_0005746)
Link: http://amigo.geneontology.org/amigo/term/GO:0005746
Set type: cellular component
Association: gene-cellular component associations from curated gene annotations
Measurement: association by literature curation

Genes (13):
UQCRH, COX7A2, COX7A2L, SURF1, UQCRC1, COX7B, OXA1L, COX15, NDUFA13, COX7B2, UQCRB, NNT, COX7A1
